Set: TNK2
Organism: Homo sapiens
Source: Harmonizome dataset KEA Substrates of Kinases
Set type: kinase
Association: substrate-kinase associations from low-throughput or high-throughput phosphoproteomics data
Measurement: association by data aggregation
tyrosine kinase, non-receptor, 2. This gene encodes a tyrosine kinase that binds Cdc42Hs in its GTP-bound form and inhibits both the intrinsic and GTPase-activating protein (GAP)-stimulated GTPase activity of Cdc42Hs. This binding is mediated by a unique sequence of 47 amino acids C-terminal to an SH3 domain. The protein may be involved in a regulatory mechanism that sustains the GTP-bound active form of Cdc42Hs and which is directly linked to a tyrosine phosphorylation signal transduction pathway. Several alternatively spliced transcript variants have been identified from this gene, but the full-length nature of only two transcript variants has been determined. [provided by RefSeq, Jul 2008] (NCBI Entrez Gene Database, 10188)
Link: http://www.ncbi.nlm.nih.gov/gene/10188

Genes (6):
AKT1, AR, FYN, TNK2, WAS, WWOX
